Organism: Mus musculus
Source: Rat Genome Database disease ontology annotations
Evidence codes: IAGP association of genotype and phenotype; ISO sequence orthology

Genes annotated directly (1):
- Lrrk2 (leucine-rich repeat kinase 2): IAGP from MouseDO; ISO from OMIM; ISO from ClinVar PMID:15541308; 1 more

Disease: Parkinson's disease 8
A late onset Parkinson's disease that has material basis in heterozygous mutation in the LRRK2 gene, which encodes leucine rich repeat kinase 2 (dardarin), on chromosome 12q12.
Identifier: DOID:0060371
Synonyms: autosomal dominant Parkinson's disease 8; autosomal dominant Parkinson disease 8; LRRK2-RELATED CONDITION; PARK8; Parkinson disease 8
Parent terms: is a autosomal dominant disease; is a late onset Parkinson's disease
